# skeletal muscle atrophy

Organism: Sus scrofa
Source: Gene Ontology annotations
Aspect: biological process
Evidence codes: IEA electronic annotation

A process, occurring in skeletal muscle, that is characterized by a decrease in protein content, fiber diameter, force production and fatigue resistance in response to different conditions such as starvation, aging and disuse.

Genes annotated directly (2):
- CFLAR (CASP8 and FADD like apoptosis regulator): involved in, IEA
- ACTN3 (actinin alpha 3): involved in, IEA

Identifier: GO:0014732
Parent terms: is a striated muscle atrophy; is a skeletal muscle adaptation
